Organism: Schizosaccharomyces pombe
Source: PomBase single-locus phenotype annotations

Genes whose perturbation gives this phenotype (5):
- cdc12 (cytokinetic formin Cdc12): cdc12-112 (amino_acid_mutation, Not assayed or wild type, microscopy) PMID:11448769
- lsk1 (P-TEFb-associated cyclin-dependent protein kinase Lsk1): lsk1delta (deletion, microscopy) PMID:15537703
- clp1 (Cdc14 family protein phosphatase Clp1): clp1-6A-b (amino_acid_mutation, Not assayed or wild type, microscopy) PMID:18951025
- cdc8 (tropomyosin): cdc8-110 (amino_acid_mutation, Not assayed or wild type, microscopy) PMID:11448769
- cdc3 (profilin): cdc3-124 (amino_acid_mutation, Not assayed or wild type, microscopy) PMID:11448769

Phenotype: normal cytokinesis checkpoint
A cell cycle checkpoint phenotype in which the cytokinesis after mitosis checkpoint of a mitotic cell cycle is normal (i.e. indistinguishable from wild type). The cytokinesis after mitosis checkpoint normally delays the G2/M transition of a mitotic cell cycle if cytokinesis was not completed correctly in the previous cell cycle.
Identifier: FYPO:0003876
Synonyms: normal cytokinesis after mitosis checkpoint; normal mitotic cell cycle cytokinesis checkpoint
Parent terms: is a normal mitotic cell cycle checkpoint
